# negative regulation of interleukin-23 production

Organism: Mus musculus
Source: Gene Ontology annotations
Aspect: biological process
Evidence codes: IEA electronic annotation; IMP mutant phenotype; ISO sequence orthology

Any process that stops, prevents, or reduces the frequency, rate, or extent of interleukin-23 production.

Genes annotated directly (2):
- Rac1 (Rac family small GTPase 1): involved in, IEA; ISO
- Tlr4 (toll-like receptor 4): involved in, IMP PMID:18203139

Identifier: GO:0032707
Synonyms: down regulation of interleukin-23 production; down-regulation of interleukin-23 production; downregulation of interleukin-23 production; negative regulation of IL-23 production
Parent terms: is a negative regulation of cytokine production; is a regulation of interleukin-23 production
Regulates: negatively regulates interleukin-23 production
